lung diseases
Homo sapiens, Harmonizome dataset GAD Gene-Disease Associations

Set type: disease
Association: gene-disease associations curated from genetic association studies
Measurement: genetic association by data aggregation from genome-wide association and other genetic association studies

Genes (25):
- NPNT (nephronectin)
- TNF (tumor necrosis factor)
- SERPINA1 (serpin family A member 1)
- IFNG (interferon gamma)
- SFTPC (surfactant protein C)
- FAM13A (family with sequence similarity 13 member A)
- GSTCD (glutathione S-transferase C-terminal domain containing)
- INTS12 (integrator complex subunit 12)
- IL6 (interleukin 6)
- ADGRG6 (adhesion G protein-coupled receptor G6)
- AGER (advanced glycosylation end-product specific receptor)
- HHIP (hedgehog interacting protein)
- IL1RN (interleukin 1 receptor antagonist)
- PID1 (phosphotyrosine interaction domain containing 1)
- IL10 (interleukin 10)
- ADAM19 (ADAM metallopeptidase domain 19)
- ACE (angiotensin I converting enzyme)
- HTR4 (5-hydroxytryptamine receptor 4)
- HMOX1 (heme oxygenase 1)
- PTCH1 (patched 1)
- PPT2 (palmitoyl-protein thioesterase 2)
- HFE (homeostatic iron regulator)
- CXCL8 (C-X-C motif chemokine ligand 8)
- IL2 (interleukin 2)
- IL4 (interleukin 4)
